# DBX2 (developing brain homeobox 2)

Organism: Homo sapiens
Source: ChEA3 tissue library, pancreas
Content: genes co-expressed with the factor in samples of this tissue

Co-expressed genes (300):
RP11-195C7.3 RP11-432I13.6 AC096649.1 CBX3P8 CIR1P3 RP11-363H12.1 OR10AE3P RP11-609L23.2 OR7E37P RP11-700P18.2 MS4A13 RP1-144C9.2 HSPE1P2 RP11-809H16.3 MED28P8 RPL17P40 NELL1 OR7E111P MTND5P23 RP11-366I13.3 RP11-439A17.5 RP11-112J1.1 RP11-504P24.5 RPL12P6 RP11-401F2.2
EIF4A1P3 OR4C1P RP11-234N17.1 RFESDP1 RP11-1042B17.2 RP11-270L13.1 RP11-97O12.3 H3-5 RP4-575N6.2 RPEL1 RPL11P5 AC007389.2 AP000797.2 RP11-730A19.7 AP000889.2 DUTP5 CTD-2028E8.1 RP11-132G19.3 RP11-158I9.1 CTD-2014N11.1 RP11-108B14.4 RPL13P RP11-69M1.4 CTD-2182N23.1 RP11-333A23.2
COX8C GRPEL2P2 RP11-113K21.1 RPS15AP40 RP11-793K1.1 RP11-429A20.2 OR7E43P AC013267.1 IGBP1P1 RP1-290I10.2 AC136612.1 MRPS21P1 RP11-227H15.7 RPL13AP PDE6H COX5AP2 RP11-401E9.3 RPLP1P13 EI24P1 RP11-306I1.1 RP11-254G11.1 GS1-388B5.4 GTF3AP6 RP11-151H2.3 RP11-277B15.1
CCDC70 FHP1 RPS15AP17 C1orf141 RP11-234B24.5 TMA16P2 RP11-195C7.2 RPL34P1 PPIAL4C FRMD8P1 OR5BT1P RP5-1136G2.1 RP11-51L5.1 CTD-2086L14.1 OR4A40P SAA3P IL17C RPL17P49 PPP1R2P10 HIGD1AP8 OR52N3P RP1-196A12.1 RP11-119H12.1 SCGB1D2 RPL29P28
HSPE1P1 NXT1P1 MTATP6P13 RP5-1068B5.1 AC133551.1 RP4-612B18.1 RP11-578F21.3 RP11-175E9.2 RP11-115M14.1 RBMY2FP RPS2P52 RP11-67P15.1 CTD-2410N18.1 RPL21P50 RBMX2P3 CTD-2515H24.1 RPL13P2 RP5-1050K3.3 PNLIPP1 SERBP1P4 RP11-597K23.1 NMNAT1P1 HIGD1C RPS7P2 RPL17P37
RPL21P116 RP11-434J24.2 EIF4A1P13 RPL27AP OR7E106P SAR1AP3 RP11-820K3.2 IL26 NDUFS5P3 RP11-428G5.1 C2orf69P1 RP11-214K3.25 RP11-347H15.5 ELOCP31 YPEL5P2 RPL23AP16 ZFYVE9P1 SPTLC1P4 RP11-113C12.8 RPL17P45 PPP1R1AP1 RP11-165H4.2 RP11-71C5.2 RP11-5O23.1 OR51A3P
RPL13P6 RP11-680L20.1 SCT NACAP7 RP1-140K8.2 RP11-402L1.12 CHRNE RAB42P1 RPS15AP24 HMGB1P42 RPL21P132 RPS24P16 NACAP5 RP11-15B17.2 RP11-591L14.1 NDUFS5P2 RP11-124G5.1 TUBB4BP3 RP11-90E9.1 HMGB3P1 TP53TG3D RP4-612C19.1 RP11-692M12.5 ARL6IP1P2 RP11-570G20.1
RP13-824C8.2 NRBF2P4 ALG1L9P RPS26P56 GGTA2P RP11-360O19.5 RP11-244J10.1 RP11-326E7.1 LRRC74A RP11-983G14.3 SNRPCP14 RPSAP27 FIMP1 RPS27P25 NRBF2P2 TVP23BP1 RPL21P23 RP11-718B12.5 COX4I1P1 RPL5P15 AC025750.5 RPS17P1 ELOCP3 TP53TG3F AC104634.3
RPL21P13 CTD-2651C21.3 RP11-2G17.1 DYNLRB2 SMIM2 RP5-1065J22.4 AC017079.4 RP11-118F2.2 PGAM1P11 OR12D3 RP11-453D16.2 KNOP1P4 RP11-129O7.2 EEF1GP4 OR4N2 RP11-8J23.1 RPS2P24 RP11-16L9.1 RP11-16E18.1 FADS2B RPL5P28 RP11-415I12.1 CALM1P2 CKLF-CMTM1 POTEM
AC007551.2 RPL23AP25 RP11-81A22.5 RP11-671E7.1 MRPS16P2 OSTCP5 RPL7P9 AC007562.1 VDAC1P4 IFITM8P RP11-465N4.2 RP11-159H3.1 RP11-81A1.3 NDST4 CDIPTOSP OR7E23P CKAP2P1 RPL22P11 AP002381.2 MRPS21P2 OR3A3 RP11-613G13.1 LA16C-60G3.6 RP11-58A11.2 RP11-463C8.5
RP11-290O12.1 AP000797.1 RPL21P112 RP5-890O15.3 OR51N1P HMGB1P13 RPL21P9 RP11-302B13.1 TOMM20L HMGN2P40 RP11-325E5.4 RP11-366M4.17 CYCSP4 RP11-266L9.4 SPATA45 GSTO3P RP11-389O22.5 RPL7P54 OR7E46P RP11-203F10.6 RP4-612B15.2 CTD-2014B16.2 RP11-6K23.1 RP11-895M11.2 RPL12P33
RP11-295P9.2 FAUP1 NRL RPL36AP21 USP9YP3 RPL34P23 RP11-20O24.4 CTD-2651B20.4 RP11-448G4.2 RP11-22C11.1 RPS27P27 ATP4B HSPB2-C11orf52 CTD-2311A18.1 SAP18P2 SLC22A24 RP11-624L12.1 NACAP2 RP11-144G6.13 HMGB1P30 RP4-665N4.4 RPL17P11 RPS2P1 AC083863.5 AC111155.1
